# carbohydrate binding

Organism: Drosophila melanogaster
Source: Gene Ontology annotations
Aspect: molecular function
Evidence codes: IBA biological aspect of ancestor; IDA direct assay; IEA electronic annotation; IMP mutant phenotype; ISS sequence or structural similarity; NAS non-traceable author statement

Binding to a carbohydrate, which includes monosaccharides, oligosaccharides and polysaccharides as well as substances derived from monosaccharides by reduction of the carbonyl group (alditols), by oxidation of one or more hydroxy groups to afford the corresponding aldehydes, ketones, or carboxylic acids, or by replacement of one or more hydroxy group(s) by a hydrogen atom. Cyclitols are generally not regarded as carbohydrates.

Genes annotated directly (37):
- Acp29AB (Accessory gland protein 29AB): enables, ISS PMID:15345744; ISS PMID:16475980
- bark (bark beetle): enables, ISS PMID:16475980
- CG11211 (uncharacterized protein): enables, IEA; ISS PMID:16475980
- CG12111 (uncharacterized protein): enables, IBA; IEA; ISS PMID:16475980
- CG12780 (uncharacterized protein): enables, IEA; ISS
- CG13086 (uncharacterized protein): enables, IEA; ISS PMID:16475980
- CG14499 (uncharacterized protein): enables, IBA; IEA; ISS PMID:16475980
- CG14500 (uncharacterized protein): enables, IBA; IEA; ISS PMID:16475980
- CG14866 (uncharacterized protein): enables, IBA; IEA; ISS PMID:16475980
- CG15358 (uncharacterized protein): enables, IBA; IEA; ISS PMID:16475980
- CG15765 (uncharacterized protein): enables, IEA; ISS PMID:16475980
- CG15818 (uncharacterized protein): enables, IBA; IEA; ISS PMID:16475980
- CG4115 (uncharacterized protein): enables, IEA; ISS PMID:16475980
- CG6055 (uncharacterized protein): enables, IEA; ISS PMID:16475980
- CG7763 (uncharacterized protein): enables, IBA; IEA; ISS PMID:16475980
- CG8343 (uncharacterized protein): enables, IBA; IEA; ISS PMID:16475980
- CG9095 (uncharacterized protein): enables, IEA; ISS PMID:16475980
- fw (furrowed): enables, IEA; ISS PMID:16475980
- glec (gliolectin): enables, NAS PMID:11714683; IDA PMID:8631270; IMP PMID:8631270
- GNBP-like3 (GNBP-like 3): enables, IEA; ISS
- lectin-21Ca (lectin-21Ca): enables, IBA; IEA; ISS PMID:16475980
- lectin-21Cb (lectin-21Cb): enables, IBA; IEA; ISS PMID:16475980
- lectin-22C (lectin-22C): enables, IBA; IEA; ISS PMID:16475980
- lectin-24A (lectin-24A): enables, IBA; IEA; ISS PMID:16475980
- lectin-28C (lectin-28C): enables, IEA; ISS PMID:16475980
- lectin-29Ca (lectin-29Ca): enables, IBA; IEA; ISS PMID:16475980
- lectin-30A (lectin-30A): enables, IEA; ISS PMID:16475980
- lectin-33A (lectin-33A): enables, IEA; ISS PMID:16475980
- lectin-46Ca (lectin-46Ca): enables, IEA; ISS PMID:15345744; ISS PMID:16475980
- lectin-46Cb (lectin-46Cb): enables, IEA; ISS PMID:15345744; ISS PMID:16475980
- Mp (Multiplexin): enables, ISS PMID:16475980
- nesd (nessun dorma): enables, IDA PMID:21187330
- rgn (regeneration): enables, IEA; ISS PMID:16475980
- Sfp24F (Seminal fluid protein 24F): enables, IBA; IEA; ISS PMID:18666829
- slf (schlaff): enables, IEA; ISS PMID:16475980
- tfc (triforce): enables, IBA; IEA; ISS PMID:16475980
- Tmep (Transmembrane endosomal protein): enables, ISS PMID:16475980

Genes annotated directly: enables, IEA (43):
alpha-Man-IIa, alpha-Man-IIb, CG10467, CG10996, CG11619, CG13587, CG1371, CG18135, CG2818, CG2839, CG30148, CG32444, CG32445, CG34033, CG3942, CG41520, CG42402, CG4988, CG5510, CG9008, CG9257, CG9394, Cirl, EMC7, ergic53,
GCS2alpha, Gfat1, Gfat2, GNBP1, GNBP2, GNBP3, LManI, LManII, LManIII, LManIV, LManV, LManVI, Pex23, Pgant1, Pgant4, Pgant6, Pgant7, uif

Genes annotated directly: enables, IBA; IEA (5):
- nw (narrow)
- Lectin-galC1 (Galactose-specific C-type lectin)
- CG43055 (uncharacterized protein)
- lectin-24Db (lectin-24Db)
- CG43797 (uncharacterized protein)

Genes annotated directly: enables, IEA; IBA (5):
CG11374, galectin, CG5335, CG14879, CG13950

Genes annotated directly: enables, IBA (4):
lectin-37Db CG15117 betaGlu lectin-37Da

Further genes annotated to more specific terms (39):
CG11828, CG13321, CG15539, CG15864, CG18231, CG18233, CG18234, CG18749, CG31013, CG31016, CG31524, CG32199, CG32201, CG34345, CG4174, CG8460, CG9698, Fuca, Gbs-70E, Gbs-76A, Glut3, Hex-A, Hex-C, Hex-t1, Hex-t2,
Hph, Lerp, Pgi, PH4alphaEFB, PH4alphaMP, PH4alphaNE1, PH4alphaNE2, PH4alphaNE3, PH4alphaPV, PH4alphaSG1, PH4alphaSG2, Plod, Sr-CI, sud1

Identifier: GO:0030246
Synonyms: sugar binding
Parent terms: is a binding
Child terms with annotated genes: polysaccharide binding (11); monosaccharide binding (52); oligosaccharide binding (1)
